Iguana iguana: curated Gene Ontology annotations
Source: UniProt-GOA
Evidence codes: ISS sequence or structural similarity

DNA repair (biological process, GO:0006281)
- Q59J88 (DNA polymerase): NOT involved in, ISS

DNA replication (biological process, GO:0006260)
- Q59J88: involved in, ISS

DNA replication initiation (biological process, GO:0006270)
- Q59J88: involved in, ISS

DNA replication, synthesis of primer (biological process, GO:0006269)
- Q59J88: involved in, ISS

DNA strand elongation involved in DNA replication (biological process, GO:0006271)
- Q59J88: involved in, ISS

DNA synthesis involved in UV-damage excision repair (biological process, GO:1904161)
- Q59J88: NOT involved in, ISS

carbohydrate metabolic process (biological process, GO:0005975)
- CS (Citrate synthase, mitochondrial): involved in, ISS

double-strand break repair via nonhomologous end joining (biological process, GO:0006303)
- Q59J88: involved in, ISS

lagging strand elongation (biological process, GO:0006273)
- Q59J88: involved in, ISS

leading strand elongation (biological process, GO:0006272)
- Q59J88: involved in, ISS

DNA binding (molecular function, GO:0003677)
- Q59J88: enables, ISS

DNA-directed DNA polymerase activity (molecular function, GO:0003887)
- Q59J88: enables, ISS

chromatin binding (molecular function, GO:0003682)
- Q59J88: enables, ISS

citrate synthase activity (molecular function, GO:0036440)
- CS: enables, ISS

identical protein binding (molecular function, GO:0042802)
- CS: enables, ISS

nucleotide binding (molecular function, GO:0000166)
- Q59J88: enables, ISS

alpha DNA polymerase:primase complex (cellular component, GO:0005658)
- Q59J88: part of, ISS

chromatin (cellular component, GO:0000785)
- Q59J88: located in, ISS

mitochondrial inner membrane (cellular component, GO:0005743)
- MT-CYB (Cytochrome b): located in, ISS

mitochondrial matrix (cellular component, GO:0005759)
- CS: located in, ISS

nuclear envelope (cellular component, GO:0005635)
- Q59J88: located in, ISS

nuclear matrix (cellular component, GO:0016363)
- Q59J88: located in, ISS

nucleolus (cellular component, GO:0005730)
- Q59J88: located in, ISS

nucleoplasm (cellular component, GO:0005654)
- Q59J88: located in, ISS

nucleus (cellular component, GO:0005634)
- Q59J88: located in, ISS
